# positive regulation of growth of unicellular organism as a thread of attached cells

Organism: Candida tropicalis MYA-3404
Source: Gene Ontology annotations
Aspect: biological process
Evidence codes: IEA electronic annotation

Any process that activates or increases the frequency, rate or extent of the process in which cells remain attached after division and form thread-like filaments that may penetrate into a solid growth medium.

Genes annotated directly: acts upstream of or within, IEA (8):
- TEA1 (Tea1p)
- ZCF30 (Zcf30p)
- CYR1 (adenylate cyclase)
- ZCF27 (Zcf27p)
- CTRG_04279 (1-phosphatidylinositol 4-kinase)
- ECM22 (Ecm22p)
- CTA4 (oleate-activated transcription factor)
- CPH1 (homeodomain family transcription factor)

Further genes annotated to more specific terms (13):
STP1, WOR1, MAC1, SWI1, GLE1, HMO1, HST7, CDC5, ASH1, TEC1, SNF5, MCM1, CPH2

Identifier: GO:0070786
Parent terms: is a regulation of growth of unicellular organism as a thread of attached cells; is a positive regulation of filamentous growth of a population of unicellular organisms
Regulates: positively regulates growth of unicellular organism as a thread of attached cells
Child terms with annotated genes: positive regulation of pseudohyphal growth (14)
